transcription export complex 2
Dictyostelium discoideum, Gene Ontology annotations

A protein complex that couples SAGA-dependent gene expression to mRNA export at the inner side of the nuclear pore complex (NPC). The TREX-2 complex is tethered to the inner side of the NPC via the nucleoporins Nup1 and Nup60; in S. cerevisiae it contains Sac3p, Thp1p, Sem1, Sus1p and Cdc31p.

Identifier: GO:0070390
Synonyms: Sac3-Thp1-Sus1-Sem1-Cdc31 complex; TREX-2 complex
Parent terms: is a nuclear protein-containing complex
Aspect: cellular component
Evidence codes: IBA biological aspect of ancestor; IEA electronic annotation

Genes annotated directly (3):
- DDB_G0274789 (hypothetical protein): part of, IBA
- DDB_G0284241 (proteasome component region PCI domain-containing protein): part of, IBA
- DDB_G0289573 (hypothetical protein): part of, IBA; IEA
